# EGR2

Organism: Homo sapiens
Source: miEAA, miRTarBase mature

microRNAs (10):
hsa-miR-100-5p hsa-miR-124-3p hsa-miR-130b-3p hsa-miR-142-3p hsa-miR-150-5p hsa-miR-17-5p hsa-miR-20a-3p hsa-miR-20a-5p hsa-miR-330-3p hsa-miR-93-5p
